Gene set: COR-L303
Species: Homo sapiens
Database: Harmonizome dataset COSMIC Cell Line Gene CNV Profiles
Description: cell line derived from -666 (Catalogue of Somatic Mutations In Cancer)
Set type: cell line
Association: gene-cell line associations by copy number variation of gene across cell lines
Measurement: copy number variation by microarray

High copy number (7):
NBAS DDX1 MYCN MYCNOS PDZD2 GOLPH3 SNORA40

Low copy number (8):
ARHGEF5, ARHGEF34P, CTAGE4, OR2A1, OR2A7, OR2A9P, RNU6-57P, ALG1L2
